# Pyridoxine-dependent epilepsy

Organism: Homo sapiens
Source: Enrichr library Rare Diseases AutoRIF Gene Lists
Set type: genes associated with a disease
Resource: https://amp.pharm.mssm.edu/geneshot/

Genes (40):
AASS ALDH18A1 ALDH2 ALDH3A2 ALDH4A1 ALDH5A1 ALDH6A1 ALDH7A1 ALPL ASNS BCR BOK CACNA1A CHRNA4 FOLR1 GAD1 GAD2 GAMT GCDH KCNQ2 KCNT1 LAT MOCS2 NAV1 PCDH19
PIGV PLPBP PNPO POLE POLG POMC SCN1A SCN2A SCN8A SLC9A2 SLC9A6 STRADA STXBP1 SUOX UBC
